Organism: Caenorhabditis elegans
Source: WormEnrichr library Coexpression Predicted GO Biological Process 2018
Set type: genes predicted for the term from their co-expression with genes already linked to it

Genes (171):
aap-1 agt-1 air-1 akt-1 aos-1 ape-1 ari-1.2 ari-1.4 arv-1 B0336.13 bath-41 bath-42 blos-4 C01B4.6 C05C10.2 C17G10.1 C55B6.1 capg-2 ccdc-55 ccf-1 cdc-25.1 cdk-1 cec-10 cfap-20 cfp-1
chaf-1 chaf-2 chn-1 com-1 cpna-3 cpsf-4 crn-1 csc-1 ctf-4 cyb-1 cyb-2.1 cyb-2.2 cyy-1 daf-18 dcap-2 dhfr-1 dhhc-3 dlc-1 dsbn-1 dvc-1 E02H4.6 ensa-1 eri-1 evl-18 F13H10.3
F35H10.5 F44B9.8 F44E2.6 F52B5.2 F56F11.4 fem-2 fem-3 fndc-1 frh-1 gld-3 gpd-1 gtf-2H4 H35B03.2 hda-10 imp-1 inx-22 isy-1 ksr-2 lab-1 lag-1 leo-1 let-49 let-70 lin-37 lin-52
lsm-4 mals-1 mcm-10 mdt-4 mdt-8 meg-3 mei-1 mek-1 mel-26 memb-1 mes-1 mex-6 mig-32 mig-5 mog-2 mrg-1 mutd-1 mvb-12 mxl-1 mxl-2 nasp-2 nfyc-1 npp-18 npp-19 npp-22
nyn-2 oma-1 otub-1 pal-1 pap-1 patr-1 pbs-2 pbs-7 pcn-1 pdr-1 pen-2 pgm-3 pie-1 pigv-1 pmlr-1 popl-4 pos-1 ppfr-1 prp-18 prps-1 R02D3.8 rad-23 ran-1 rfc-3 rnf-126
rnf-5 rnh-2 rnp-1 rnr-2 rpa-2 rpb-9 rpn-7 rpt-4 sds-22 skr-2 smg-4 smg-9 snpc-1.2 snpn-1 spr-2 ssup-72 sur-6 syp-3 syx-4 T09F3.5 T19H12.2 taf-10 taf-6.1 tbg-1 tbp-1
tdpt-1 trx-4 tsp-12 ubc-14 ubc-18 ubc-7 ubc-9 ufd-1 ulp-1 usp-46 usp28 vps-26 vps-29 Y116A8C.20 Y49F6B.9 Y57G11C.33 ykt-6 zipt-2.4 ZK632.12 ZK973.9 ztf-8

Set: cellular response to amino acid stimulus (GO:0071230)
